MXI1 (MAX interactor 1, dimerization protein)
Homo sapiens, DoRothEA

Confidence scale: A (highest, curated) to E (lowest, predicted from motifs or co-expression)

Confidence C, negative mode of regulation (77):
- AP3D1 (adaptor related protein complex 3 subunit delta 1)
- ATOSB (atos homolog B)
- AK2 (adenylate kinase 2)
- ING1 (inhibitor of growth family member 1)
- MSI2 (musashi RNA binding protein 2)
- CAST (calpastatin)
- GORASP2 (golgi reassembly stacking protein 2)
- CDKN2C (cyclin dependent kinase inhibitor 2C)
- MAP1LC3B (microtubule associated protein 1 light chain 3 beta)
- RBFOX2 (RNA binding fox-1 homolog 2)
- TSPAN4 (tetraspanin 4)
- CDK6 (cyclin dependent kinase 6)
- AHNAK (AHNAK nucleoprotein)
- NFE2L1 (NFE2 like bZIP transcription factor 1)
- FOXK1 (forkhead box K1)
- KLF16 (KLF transcription factor 16)
- FOXO3 (forkhead box O3)
- CTBP2 (C-terminal binding protein 2)
- CUX1 (cut like homeobox 1)
- ACAP3 (ArfGAP with coiled-coil, ankyrin repeat and PH domains 3)
- HDAC5 (histone deacetylase 5)
- FAM13A (family with sequence similarity 13 member A)
- FGGY (FGGY carbohydrate kinase domain containing)
- MCRIP2 (MAPK regulated corepressor interacting protein 2)
- KDM4B (lysine demethylase 4B)
- UCKL1 (uridine-cytidine kinase 1 like 1)
- YY1 (YY1 transcription factor)
- TLE3 (TLE family member 3, transcriptional corepressor)
- PFKFB3 (6-phosphofructo-2-kinase/fructose-2,6-biphosphatase 3)
- EPB41 (erythrocyte membrane protein band 4.1)
- ATAD2 (ATPase family AAA domain containing 2)
- IGF1R (insulin like growth factor 1 receptor)
- SEPTIN9 (septin 9)
- CTIF (cap binding complex dependent translation initiation factor)
- AMPD2 (adenosine monophosphate deaminase 2)
- AUTS2 (activator of transcription and developmental regulator AUTS2)
- RUVBL1 (RuvB like AAA ATPase 1)
- CYTH1 (cytohesin 1)
- KLF10 (KLF transcription factor 10)
- TNS1 (tensin 1)
- STK32C (serine/threonine kinase 32C)
- ACLY (ATP citrate lyase)
- DST (dystonin)
- KSR1 (kinase suppressor of ras 1)
- TTYH3 (tweety family member 3)
- ARAP1 (ArfGAP with RhoGAP domain, ankyrin repeat and PH domain 1)
- HMOX2 (heme oxygenase 2)
- FOXN3 (forkhead box N3)
- ARHGAP45 (Rho GTPase activating protein 45)
- VGLL4 (vestigial like family member 4)
- SMAD3 (SMAD family member 3)
- VAV2 (vav guanine nucleotide exchange factor 2)
- SSBP3 (single stranded DNA binding protein 3)
- HMGB1 (high mobility group box 1)
- SGMS1 (sphingomyelin synthase 1)
- RUSC1 (RUN and SH3 domain containing 1)
- PKM (pyruvate kinase M1/2)
- PTPA (protein phosphatase 2 phosphatase activator)
- ARID3A (AT-rich interaction domain 3A)
- MACF1 (microtubule actin crosslinking factor 1)
- LMNA (lamin A/C)
- WDR81 (WD repeat domain 81)
- TRAPPC9 (trafficking protein particle complex subunit 9)
- EML2 (EMAP like 2)
- WEE1 (WEE1 G2 checkpoint kinase)
- ZNF395 (zinc finger protein 395)
- FAAP20 (FA core complex associated protein 20)
- UBE2D3 (ubiquitin conjugating enzyme E2 D3)
- TLE4 (TLE family member 4, transcriptional corepressor)
- NFE2L2 (NFE2 like bZIP transcription factor 2)
- ARID1B (AT-rich interaction domain 1B)
- BCAR1 (BCAR1 scaffold protein, Cas family member)
- PCBP1 (poly(rC) binding protein 1)
- NOL4L (nucleolar protein 4 like)
- ARHGEF3 (Rho guanine nucleotide exchange factor 3)
- PDXK (pyridoxal kinase)
- GLRX5 (glutaredoxin 5)
